Organism: Sus scrofa
Source: Gene Ontology annotations
Aspect: molecular function
Evidence codes: IEA electronic annotation

Genes annotated directly (1):
- METTL1 (methyltransferase 1, tRNA methylguanosine): enables, IEA

GO term: internal mRNA (guanine-N7-)-methyltransferase activity
Catalysis of the reaction: a guanosine in mRNA + S-adenosyl-L-methionine = an N(7)-methylguanosine in mRNA + S-adenosyl-L-homocysteine.
Identifier: GO:0160090
Parent terms: is a mRNA methyltransferase activity
